Tuberous Sclerosis 2 (Disorder)
Homo sapiens, Harmonizome dataset DisGeNET Gene-Disease Associations

Link: https://www.disgenet.org/browser/0/1/0/C1860707
Set type: disease
Association: gene-disease associations curated from genetic association studies
Measurement: genetic association by data aggregation from genome-wide association and other genetic association studies

Genes (41):
EIF4EBP1, TMED7, CCND1, PKD1, ITPR3, FGF13, TNFRSF11B, MTOR, RAP1GAP, DDIT4, HBA1, EIF2AK2, PSMD9, ANXA6, RHEB, EPHB2, MAPK1, ZNRD2, DCTN6, APP, PAX2, IFI27, IFNG, SSTR2, PTEN,
TWIST2, TSC2, RPS6, AKT1, RAF1, TICAM2, TSC1, BRAF, RNASE3, BCL2L11, TP53, NTHL1, HBA2, UBASH3B, ITPR1, TMED7-TICAM2
